Organism: Homo sapiens
Source: GenCC gene-disease validity submissions

Genes (1):
- CCDC78 (coiled-coil domain containing 78): limited (autosomal dominant, Labcorp Genetics (formerly Invitae)) PMID:22818856 PMID:25635128; supportive (autosomal dominant, Orphanet) PMID:22818856; limited (autosomal dominant, G2P) PMID:22818856 PMID:25635128

Disease: congenital myopathy with internal nuclei and atypical cores
Identifier: MONDO:0013890
